Organism: Rattus norvegicus
Source: Reactome, Enrichment Map gene sets
Note: members projected from human orthologs

Genes (16):
Prkar2a, Prkar2b, Adcy2, Prkacb, Adcy6, Adcy4, Adcy3, Adcy5, Calm3, Prkaca, Adcy7, Adcy9, Prkar1a, Adcy1, Prkar1b, Adcy8

Pathway: PKA-mediated phosphorylation of CREB
Identifier: 10184269
